Organism: Mus musculus
Source: Mouse Genome Informatics, Mammalian Phenotype annotations of single-gene genotypes

Genes whose perturbation gives this phenotype (2):
- Hoxd12 (homeobox D12): Hoxd12<tm2Ddu>/Hoxd12<tm2Ddu> PMID:8787740
- Hoxd13 (homeobox D13): Hoxd13<tm1Ddu>/Hoxd13<tm1Ddu> PMID:8787740; Hoxd13<tm1Ddu>/Hoxd13<+> PMID:8787740

Phenotype: abnormal internal anal sphincter morphology
any structural anomaly of the smooth muscle ring, formed by an increase of the circular muscle fibers of the rectum, situated at the upper end of the anal canal, internal to the outer voluntary external anal sphincter
Identifier: MP:0009055
Synonyms: abnormal internal sphincter muscle of anus; abnormal musculus sphincter ani internus
Parent terms: is a abnormal smooth muscle morphology; is a abnormal anal canal morphology
